# Adjustment reaction

Organism: Homo sapiens
Source: Enrichr library PheWeb 2019
Set type: genes mapped to variants associated with a trait
Resource: http://pheweb.sph.umich.edu/

Genes (14):
TAMALIN, IL6, GPM6A, SLC2A11, MYLIP, EED, NR4A1, TSLIG3A, FRG1, NRXN3, NWD2, SH3BP4, HECTD1, ATG101
